Compounds and their targets, Probes & Drugs
Organism: Homo sapiens
Each line gives the genes, then the name.

ACHE (covalent; biochemical pActivity 8.07); ACE (covalent; biochemical pActivity 7.5) -> PD138683
ACHE (covalent; biochemical pActivity 8.12); ACE (covalent; biochemical pActivity 8.62) -> PD138678
ACHE (covalent; biochemical pActivity 8.14); ACE (covalent; biochemical pActivity 8.02) -> PD138674
ACHE (covalent; biochemical pActivity 8.25); ACE (covalent; biochemical pActivity 8.68) -> PD138677
ACHE (covalent; biochemical pActivity 8.8) -> PD138681
ACHE (covalent; biochemical pActivity 9.0); BCHE (biochemical pActivity 4.75) -> PD139832
ACHE (inhibitor) -> Diethylene glycol diethyl ether
ACHE (inhibitor) -> (S)-tacrine(10)-hupyridone
ACHE (inhibitor) -> (R)-tacrine(10)-hupyridone
ACHE (inhibitor) -> NAP-226-90
ACHE (inhibitor) -> MF268
ACHE (inhibitor) -> PD008028
ACHE (inhibitor) -> PD008362
ACHE (inhibitor) -> Methanesulfonyl Fluoride
ACHE (inhibitor) -> AMOCARZINE
ACHE (inhibitor) -> Mimopezil
ACHE (inhibitor) -> Posiphen
ACHE (inhibitor); BCHE (inhibitor) -> Methylphosphinic Acid
ACHE (inhibitor); GBA1 (inhibitor); ACE (inhibitor) -> N-acetyl-alpha-D-glucosamine
ACHE (inhibitor, modulator; drug target); BCHE (inhibitor; covalent) -> ECHOTHIOPHATE
ACHE (inhibitor; biochemical pActivity 4.5; cellular pActivity 5.21) -> OBIDOXIME
ACHE (inhibitor; biochemical pActivity 5.64; drug target) -> ACOTIAMIDE
ACHE (inhibitor; biochemical pActivity 6.17) -> (-)-isatispironeol A
ACHE (inhibitor; biochemical pActivity 6.71) -> ZANAPEZIL
ACHE (inhibitor; biochemical pActivity 6.83) -> QUILOSTIGMINE
ACHE (inhibitor; biochemical pActivity 8.06) -> TACRINE(8)-4-AMINOQUINOLINE
ACHE (inhibitor; biochemical pActivity 8.19); BCHE (biochemical pActivity 6.58); GSK3B (inhibitor; biochemical pActivity 7.18; cellular pActivity 7.18) -> compound 2f [Jiang et al., 2018]
ACHE (inhibitor; biochemical pActivity 8.4) -> Galanthamine derivative
ACHE (inhibitor; covalent) -> PD194831
ACHE (inhibitor; covalent) -> PD194889
ACHE (inhibitor; covalent) -> PD194891
ACHE (inhibitor; covalent) -> PD195307
ACHE (inhibitor; covalent) -> PD195547
ACHE (inhibitor; covalent); BCHE (inhibitor; covalent) -> PD193129
ACHE (inhibitor; covalent; biochemical pActivity 10.82) -> PD195041
ACHE (inhibitor; covalent; biochemical pActivity 4.61); PLA2G7 (inhibitor; covalent) -> PD193237
ACHE (inhibitor; covalent; biochemical pActivity 5.29) -> PD059090
ACHE (inhibitor; covalent; biochemical pActivity 5.38); BCHE (biochemical pActivity 6.98) -> RIVASTIGMIN
ACHE (inhibitor; covalent; biochemical pActivity 5.66) -> ISOPROPYL METHYLPHOSPHONOFLUORIDATE
ACHE (inhibitor; covalent; biochemical pActivity 6.3); PAFAH1B3 (inhibitor; covalent); PLA2G7 (inhibitor; covalent) -> SOMAN
